Organism: Homo sapiens
Source: HGNC gene groups

Members (114):
- TTC38
- TTC33
- TTC21A
- SGTA
- RGPD8
- GTF3C3 (general transcription factor IIIC subunit 3)
- ZC3H7B (zinc finger CCCH-type containing 7B)
- TTC34
- KLC2 (kinesin light chain 2)
- STIP1 (stress induced phosphoprotein 1)
- OGT (O-linked N-acetylglucosamine (GlcNAc) transferase)
- TMTC1 (transmembrane O-mannosyltransferase targeting cadherins 1)
- NPHP3 (nephrocystin 3)
- TTC29
- WDTC1 (WD and tetratricopeptide repeats 1)
- CDC27 (cell division cycle 27)
- UTY
- SPAG1 (sperm associated antigen 1)
- PPID (peptidylprolyl isomerase D)
- TTC9
- TTC14
- KLC3 (kinesin light chain 3)
- TTC21B
- ANAPC7 (anaphase promoting complex subunit 7)
- TRANK1
- ZC3H7A (zinc finger CCCH-type containing 7A)
- TTC39B
- IFIT5 (interferon induced protein with tetratricopeptide repeats 5)
- TTC12
- BBS4 (Bardet-Biedl syndrome 4)
- NCF2 (neutrophil cytosolic factor 2)
- IFT70B (intraflagellar transport 70B)
- SGTB
- TTC17
- IFT88 (intraflagellar transport 88)
- TTC6
- DNAJC7 (DnaJ heat shock protein family (Hsp40) member C7)
- TANC1
- RANBP2 (RAN binding protein 2)
- SH3TC2
- TTC7A
- GPSM1 (G protein signaling modulator 1)
- STUB1 (STIP1 homology and U-box containing protein 1)
- TOMM70 (translocase of outer mitochondrial membrane 70)
- ST13 (ST13 Hsp70 interacting protein)
- TTC13
- TTC39C
- KIFBP (kinesin family binding protein)
- DNAAF4 (dynein axonemal assembly factor 4)
- TTC31
- CFAP46 (cilia and flagella associated protein 46)
- SRP72 (signal recognition particle 72)
- TTC8
- NAA16 (N-alpha-acetyltransferase 16, NatA auxiliary subunit)
- CFAP70 (cilia and flagella associated protein 70)
- RGPD6
- TTC4
- KLC1 (kinesin light chain 1)
- EMC2 (ER membrane protein complex subunit 2)
- RGPD4
- TMTC4 (transmembrane O-mannosyltransferase targeting cadherins 4)
- TTC39A
- TTC16
- TTC3
- FKBPL (FKBP prolyl isomerase like)
- IFIT2 (interferon induced protein with tetratricopeptide repeats 2)
- TOMM34 (translocase of outer mitochondrial membrane 34)
- TTC9C
- TTC27
- TTC9B
- IFT70A (intraflagellar transport 70A)
- ODAD4 (outer dynein arm docking complex subunit 4)
- SH3TC1
- TTC36
- CDC16 (cell division cycle 16)
- IFIT1 (interferon induced protein with tetratricopeptide repeats 1)
- TTC7B
- RGPD1
- RGPD2
- KDM6A (lysine demethylase 6A)
- TTC5
- TMTC2 (transmembrane O-mannosyltransferase targeting cadherins 2)
- SKIC3 (SKI3 subunit of superkiller complex)
- CTR9 (CTR9 component of Paf1/RNA polymerase II complex)
- TANC2
- TTC28
- RGPD5
- PEX5 (peroxisomal biogenesis factor 5)
- TTC1
- FKBP8 (FKBP prolyl isomerase 8)
- CNOT10 (CCR4-NOT transcription complex subunit 10)
- FIS1 (fission, mitochondrial 1)
- TMTC3 (transmembrane O-mannosyltransferase targeting cadherins 3)
- RGPD3
- TTC23
- SNX21 (sorting nexin family member 21)
- KLC4 (kinesin light chain 4)
- FKBP4 (FKBP prolyl isomerase 4)
- TTC32
- RPAP3 (RNA polymerase II associated protein 3)
- CDC23 (cell division cycle 23)
- IFT56 (intraflagellar transport 56)
- FKBP5 (FKBP prolyl isomerase 5)
- IFIT1B (interferon induced protein with tetratricopeptide repeats 1B)
- NASP (nuclear autoantigenic sperm protein)
- TRAPPC12 (trafficking protein particle complex subunit 12)
- PPP5C (protein phosphatase 5 catalytic subunit)
- TTC24
- TTC22
- TTC19
- GPSM2 (G protein signaling modulator 2)
- DNAJC3 (DnaJ heat shock protein family (Hsp40) member C3)
- PEX5L (peroxisomal biogenesis factor 5 like)
- IFIT3 (interferon induced protein with tetratricopeptide repeats 3)

Gene group: Tetratricopeptide repeat domain containing (TTC)
Identifier: HGNC group 769
